Organism: Canis lupus familiaris
Source: Gene Ontology annotations
Aspect: molecular function
Evidence codes: IEA electronic annotation

Genes annotated directly (1):
- PNP: enables, IEA

Further genes annotated to more specific terms (4):
POLR2B, POLR1B, OARD1, POLR3B

GO term: nucleoside binding
Binding to a nucleoside, a compound consisting of a purine or pyrimidine nitrogenous base linked either to ribose or deoxyribose.
Identifier: GO:0001882
Parent terms: is a carbohydrate derivative binding; is a heterocyclic compound binding
Child terms with annotated genes: purine nucleoside binding (1); ribonucleoside binding (3)
